lateral root branching
Arabidopsis thaliana, Gene Ontology annotations

Any process involved in the formation of branches in lateral roots.

Identifier: GO:0080181
Parent terms: is a morphogenesis of a branching structure; part of lateral root morphogenesis
Aspect: biological process
Evidence codes: IMP mutant phenotype

Genes annotated directly (3):
- AMT1;1 (ammonium transporter 1;1): acts upstream of or within, IMP PMID:21119058
- AMT1;3 (ammonium transporter 1;3): acts upstream of or within, IMP PMID:21119058
- AT1G72490 (uncharacterized protein): acts upstream of or within, IMP PMID:28029738
